# epoxide metabolic process

Organism: Sus scrofa
Source: Gene Ontology annotations
Aspect: biological process
Evidence codes: IBA biological aspect of ancestor; IEA electronic annotation

The chemical reactions and pathways involving epoxides, compounds in which an oxygen atom is directly attached to two adjacent or non-adjacent carbon atoms of a carbon chain or ring system; thus cyclic ethers.

Genes annotated directly (3):
- EPHX1 (epoxide hydrolase 1): involved in, IBA; IEA
- EPHX3 (epoxide hydrolase 3): involved in, IEA
- EPHX2 (epoxide hydrolase 2): involved in, IEA

Further genes annotated to more specific terms (2):
- ALOX12 (arachidonate 12-lipoxygenase, 12S type)
- ALOX5 (arachidonate 5-lipoxygenase)

Identifier: GO:0097176
Synonyms: epoxide metabolism
Parent terms: is a metabolic process
Child terms with annotated genes: leukotriene A4 metabolic process (2)
